SPTA1 (Homo sapiens): relations recorded in MSigDB transcription factor motif sets

SPTA1 has its expression controlled by BACH2; JUN; MAFG; NFE2; NFE2L2.